positive regulation of heart contraction
Homo sapiens, Harmonizome dataset GO Biological Process Annotations

Any process that activates or increases the frequency, rate or extent of heart contraction. (Gene Ontology, GO_0045823)

Link: http://amigo.geneontology.org/amigo/term/GO:0045823
Set type: biological process
Association: gene-biological process associations from curated gene annotations
Measurement: association by literature curation

Genes (27):
ADM, ADA, TACR3, EDN2, GSK3A, RGS2, TPM1, RYR2, ATP1A1, SCN3B, NPPA, AVPR1A, UTS2, ADRB1, ADRA1B, TGFB2, ATP2A2, HEY2, ADRA1A, PDE4D, CCN2, HRC, UCN, KCNQ1, NKX2-5,
EDN3, EDN1
